Organism: Drosophila melanogaster
Source: FlyEnrichr library GO Biological Process 2018
Set type: genes annotated to a Gene Ontology biological process

Genes (54):
Ada1-1 mof l(1)G0020 dom Atac3 msl-3 Rcd1 Spt20 YL-1 vnc DMAP1 Elp3 Ada1-2 Bap55 Caf1-55 Brd8 D12 Gcn5 Naa60 Hcf Atac1 eco CG12560 Atat Naa20A
Nipped-A Chrac-14 lky Ing3 NC2beta Oga Ada2a E(Pc) Sbf Act87E Eaf6 Tip60 Mnat9 Naa30A Gas41 Atac2 MrgBP MRG15 san rept chm enok HDAC4 nej Sgf29
pont trx wds Ada3

Gene set: internal peptidyl-lysine acetylation (GO:0018393)
